Phenotype: ocular distichiasis
Species: Mus musculus
Database: Mouse Genome Informatics, Mammalian Phenotype annotations of single-gene genotypes
Description: presence of a double row of eyelashes on an eyelid, one or both of which are turned in against the eyeball
Identifier: MP:0004095
Parent terms: is a abnormal eyelid cilium morphology

Genes whose perturbation gives this phenotype (1):
- Foxc2 (forkhead box C2): Foxc2<tm1Miu>/Foxc2<+> PMID:12719382
